Gene set: mmu-miR-34b-3p
Species: Mus musculus
Database: Enrichr library miRTarBase 2017
Set type: experimentally supported targets of a microRNA
Resource: http://mirtarbase.mbc.nctu.edu.tw/

Genes (12):
Fbxo45 Ldha Sass6 Ttc19 Tsc22d3 Raph1 Pof1b C21ORF91 Pbx1 Rhod Sec61b Tbx5
